# cysteine desulfurase activity

Organism: Pseudomonas aeruginosa PAO1
Source: Gene Ontology annotations
Aspect: molecular function
Evidence codes: IBA biological aspect of ancestor; IEA electronic annotation

Catalysis of the reaction: L-cysteine + [enzyme]-cysteine = L-alanine + [enzyme]-S-sulfanylcysteine.

Genes annotated directly (6):
- iscS (cysteine desulfurase): enables, IEA
- PA0813 (hypothetical protein): enables, IBA
- PA2062 (pyridoxal-phosphate dependent protein): enables, IEA
- PA2958 (hypothetical protein): enables, IBA
- PA3667 (cysteine desulfurase): enables, IEA; IBA
- pvdN (pyoverdine biosynthesis protein PvdN): enables, IEA; IBA

Identifier: GO:0031071
Parent terms: is a sulfurtransferase activity
